Transcription factor: BAZ2B (bromodomain adjacent to zinc finger domain 2B)
Species: Homo sapiens
Database: ChEA3 tissue library, fibroblast
Content: genes co-expressed with the factor in samples of this tissue

Co-expressed genes (300):
MBD5, NOPCHAP1, INTU, TIGD1, MIPOL1, FRK, TMEM45A, ZNF562, KIAA1328, KPNA5, TBC1D8B, PCDHA4, ANKRD12, BLOC1S6, FSIP2, HERC2P5, HERC2P8, KMT2C, ZNF280D, LRIG2, ODF2L, ATP10B, OPHN1, EYS, ADAMTSL3,
CFAP69, FAM228B, RP11-153M7.3, FAM221A, FTO, KLRD1, RGPD5, ASTN2, MYLK3, CCDC125, AKAP9, PGM5P2, ZC3H6, RP11-307A17.2, SLFN12L, REL, AGO3, PHC3, TCF4, ZNF675, TMEM212, EPB41L4A, ASB3, SERPINA10, HELB,
SMAD2, MORC4, KCNB1, KYNU, DST, ATP9B, TNRC6B, FAM241A, ACOT11, CHD9, RPAP2, CCDC122, GLIPR1L2, TBC1D32, C4BPB, NEDD4, AP000769.1, ZC3H11D, GPATCH2L, TMEM182, WDPCP, SLC60A2, TET2, SACK1F, MGA,
XKR9, ORC4, CYSLTR1, HTN1, CCDC144A, SCAI, SFT2D2, UNC80, RPS6KA5, PARP15, ZNF471, ANKLE1, IKZF3, NAIP, PLEKHA5, ZNF766, ANKRD36BP2, KLHL33, MAB21L3, TCAF2, CYP46A1, PTBP2, TNFRSF9, SULT1B1, SMG1P1,
ZBTB37, CFAP54, ANKRD36, BICDL1, TPH2, SRGAP3, EPC1, MPV17L, MAPT, GK5, N4BP2L2, ATRX, TSLIG3C, ZNF793, MDM4, MAPKAPK5, FBXW7, ATF7IP, REXO1L1P, HLA-DQA1, GOLGA4, RP11-515E23.1, POTEC, TRAPPC3L, ZNF445,
CLN5, NOS1, ZNF451, HAPSTR1, MCF2L2, PDE6A, L2HGDH, ZNF587, ACSM2A, GNRHR2, ADAM32, B4GALNT2, KMT2A, ERVW-1, RP11-536C10.3, BCLAF1, F2RL3, ASH1L, PCCA, EFHC1, YAF2, SPINK9, CNKSR3, CBFA2T2, RC3H1,
MGAT4C, C2orf81, STK33, KANSL1, CHD2, ZSCAN30, ZNF8, KMT2E, ZNF665, SLC24A2, VPS13B, RP5-1000K24.2, HELZ, AL023806.1, TCF23, MTRFR, GYG2P1, ZNF519, DDHD1, WHAMMP3, ARHGAP15, CFLAR, NCOR1, CCDC30, RICTOR,
RSRC2, HERC2P9, SHPRH, FRRS1L, SPN, ADGRG2, ZNF292, SPECC1, KIR3DX1, COL28A1, RP11-484L7.2, CEP350, DGKB, SPATA6L, AAK1, MKLN1, AC110926.4, SECISBP2, ZKSCAN3, CFAP107, NIBAN3, FBXO15, PTEN, SRGAP1, FAM227A,
AKR1B15, HSD17B13, ZNF506, SENP7, SLC14A2, RIMS2, ZNF91, SSBP2, GADL1, ZNF264, RABGAP1L, RALGAPA1, CENPC, C4orf36, ZNF891, PCDHA10, AC008072.1, ZNF442, PCDHGA8, ZNF785, SCAND2P, CCDC144BP, CYP2B7P, RDH16, ABHD1,
CFAP92, RPS6P20, OPRD1, VMP1, ETF1P2, CFAP221, ZNF169, IRGQ, CYP3A5, METTL2B, STRC, CTCFL, IGFL4, RPS6KL1, HLA-L, CA5A, TRPS1, INPP5B, LDHAL6CP, FAM47E, CEACAM22P, IYD, AC008565.1, GOLGA2P5, SIGLEC8,
LCOR, AP002962.1, HYCC2, CLEC7A, HLA-V, NBPF9, SPTLC3, NSRP1, CAPS, FAM153B, MEIS1, RNF125, BPTF, TRIM52, BRWD1, CCDC169, FBXL20, UBN2, MYORG, ZNF814, MDM2, C3orf62, SDCCAG8, ZNF490, PIAS2,
JMJD1C, CEP85L, USP6NL, PRR19, RP11-9J18.1, ZNF141, ATAD2B, TUT4, PRRG4, CTD-2554C21.2, RP3-449O17.1, SLC11A1, CNOT2, ATP1A4, NKTR, HAMP, ZFP14, CLMN, RP1L1, SOD2, EPPIN, TOR1AIP2, ATCAY, FNIP1, CYP2B6
